CNN3
Homo sapiens, miEAA, NPInter mature

microRNAs (168):
hsa-miR-1-3p, hsa-miR-100-3p, hsa-miR-103a-2-5p, hsa-miR-105-3p, hsa-miR-106a-3p, hsa-miR-107, hsa-miR-1183, hsa-miR-1184, hsa-miR-1226-3p, hsa-miR-1229-3p, hsa-miR-1237-3p, hsa-miR-124-3p, hsa-miR-1255a, hsa-miR-1255b-5p, hsa-miR-1258, hsa-miR-1261, hsa-miR-1271-5p, hsa-miR-128-3p, hsa-miR-129-2-3p, hsa-miR-1290, hsa-miR-1301-3p, hsa-miR-1304-5p, hsa-miR-135b-3p, hsa-miR-138-1-3p, hsa-miR-139-3p,
hsa-miR-142-3p, hsa-miR-144-3p, hsa-miR-145-3p, hsa-miR-146a-3p, hsa-miR-147a, hsa-miR-153-3p, hsa-miR-15a-3p, hsa-miR-15b-3p, hsa-miR-16-1-3p, hsa-miR-181a-2-3p, hsa-miR-182-3p, hsa-miR-1827, hsa-miR-186-3p, hsa-miR-191-3p, hsa-miR-194-3p, hsa-miR-195-3p, hsa-miR-196a-3p, hsa-miR-1972, hsa-miR-19a-3p, hsa-miR-19b-1-5p, hsa-miR-19b-2-5p, hsa-miR-200b-3p, hsa-miR-200c-3p, hsa-miR-203a-3p, hsa-miR-205-3p,
hsa-miR-206, hsa-miR-20b-3p, hsa-miR-21-3p, hsa-miR-2116-3p, hsa-miR-216a-3p, hsa-miR-219a-1-3p, hsa-miR-2278, hsa-miR-27a-3p, hsa-miR-27b-3p, hsa-miR-28-3p, hsa-miR-298, hsa-miR-300, hsa-miR-302a-3p, hsa-miR-3074-3p, hsa-miR-3120-3p, hsa-miR-3121-3p, hsa-miR-3126-3p, hsa-miR-3133, hsa-miR-3137, hsa-miR-3145-3p, hsa-miR-3146, hsa-miR-3148, hsa-miR-3156-5p, hsa-miR-3159, hsa-miR-3161,
hsa-miR-3162-5p, hsa-miR-3163, hsa-miR-3182, hsa-miR-3185, hsa-miR-330-3p, hsa-miR-337-3p, hsa-miR-338-3p, hsa-miR-340-3p, hsa-miR-34a-3p, hsa-miR-34b-3p, hsa-miR-3681-3p, hsa-miR-369-3p, hsa-miR-375-3p, hsa-miR-376a-3p, hsa-miR-376a-5p, hsa-miR-376b-3p, hsa-miR-376c-3p, hsa-miR-381-3p, hsa-miR-410-3p, hsa-miR-424-3p, hsa-miR-4251, hsa-miR-4255, hsa-miR-4266, hsa-miR-4271, hsa-miR-4275,
hsa-miR-429, hsa-miR-4307, hsa-miR-4324, hsa-miR-4329, hsa-miR-448, hsa-miR-449c-3p, hsa-miR-450b-3p, hsa-miR-452-3p, hsa-miR-491-3p, hsa-miR-493-3p, hsa-miR-497-3p, hsa-miR-506-3p, hsa-miR-507, hsa-miR-508-3p, hsa-miR-513a-3p, hsa-miR-513c-5p, hsa-miR-514b-3p, hsa-miR-520d-3p, hsa-miR-524-3p, hsa-miR-539-5p, hsa-miR-541-3p, hsa-miR-545-3p, hsa-miR-548a-5p, hsa-miR-548b-3p, hsa-miR-548c-3p,
hsa-miR-548d-3p, hsa-miR-548h-5p, hsa-miR-548i, hsa-miR-548j-5p, hsa-miR-548k, hsa-miR-548l, hsa-miR-548n, hsa-miR-548t-5p, hsa-miR-548w, hsa-miR-548x-3p, hsa-miR-557, hsa-miR-559, hsa-miR-568, hsa-miR-570-3p, hsa-miR-577, hsa-miR-580-3p, hsa-miR-582-3p, hsa-miR-586, hsa-miR-590-3p, hsa-miR-613, hsa-miR-618, hsa-miR-621, hsa-miR-628-3p, hsa-miR-633, hsa-miR-641,
hsa-miR-647, hsa-miR-651-5p, hsa-miR-652-3p, hsa-miR-653-5p, hsa-miR-655-3p, hsa-miR-659-3p, hsa-miR-664a-3p, hsa-miR-7-1-3p, hsa-miR-7-2-3p, hsa-miR-769-3p, hsa-miR-888-3p, hsa-miR-889-3p, hsa-miR-891b, hsa-miR-892b, hsa-miR-93-3p, hsa-miR-940, hsa-miR-941, hsa-miR-96-3p
